Organism: Mus musculus
Source: Mouse Genome Informatics, Mammalian Phenotype annotations of single-gene genotypes

Genes whose perturbation gives this phenotype (66):
- Rgsc350: Rgsc350/Rgsc350<+>
- Sptb (spectrin beta, erythrocytic): Sptb<ja>/Sptb<ja>
- Rgsc393: Rgsc393/Rgsc393<+>
- Rgsc548: Rgsc548/Rgsc548<+>
- Rgsc930: Rgsc930/Rgsc930<+>
- Rgsc485: Rgsc485/Rgsc485<+>
- Mir144 (microRNA 144): Mir144/Mir451a<tm1.2Doca>/Mir144/Mir451a<tm1.2Doca> PMID:20513743
- Chordc1 (cysteine and histidine rich domain containing 1): Chordc1<tm1Mbra>/Chordc1<+> PMID:25678499
- Rgsc486: Rgsc486/Rgsc486<+>
- Spta1 (spectrin alpha, erythrocytic 1): Spta1<sph-2Bc>/Spta1<sph-2Bc> PMID:6841965; Spta1<ihj>/Spta1<ihj>; Spta1<sph-3J>/Spta1<sph-3J> PMID:20056793; 1 more
- Rgsc460: Rgsc460/Rgsc460<+>
- Ank1 (ankyrin 1, erythroid): Ank1<nb>/Ank1<nb> PMID:1832936; Ank1<Rbc2>/Ank1<Rbc2> PMID:19179303; Ank1<ity16>/Ank1<ity16> PMID:23390527
- Lig1 (ligase I, DNA, ATP-dependent): Lig1<tm1Dwm>/Lig1<tm1Dwm> PMID:8696349
- Rgsc747: Rgsc747/Rgsc747<+>
- Rgsc278: Rgsc278/Rgsc278<+>
- Epor (erythropoietin receptor): Epor<tm1.4Jtp>/Epor<tm1.4Jtp> PMID:11158582
- Rgsc461: Rgsc461/Rgsc461<+>
- Abcg5 (ATP binding cassette subfamily G member 5): Abcg5<trac>/Abcg5<trac> PMID:19846887
- Fbxo7 (F-box protein 7): Fbxo7<tm1a(EUCOMM)Wtsi>/Fbxo7<tm1a(EUCOMM)Wtsi> PMID:30840666
- Trf (transferrin): Trf<hpx>/Trf<hpx> PMID:3681112
- Uros (uroporphyrinogen III synthase): Uros<tm1Cged>/Uros<tm1Cged> PMID:16314073
- Hk1 (hexokinase 1): Hk1<dea>/Hk1<dea> PMID:11783948
- Ttc7 (tetratricopeptide repeat domain 7): Ttc7<hea>/Ttc7<hea> PMID:6678340; Ttc7<hea>/Ttc7<hea> PMID:15155459
- Jak1 (Janus kinase 1): Jak1<M1Mhda>/Jak1<+> PMID:23791841
- Slc40a1 (solute carrier family 40 (iron-regulated transporter), member 1): Slc40a1<ffe>/Slc40a1<+> PMID:17289807
- Man2a1 (mannosidase 2, alpha 1): Man2a1<tm1Jxm>/Man2a1<tm1Jxm> PMID:9230311
- Tal1 (T cell acute lymphocytic leukemia 1): Tal1<tm1Por>/Tal1<tm1Por> PMID:18550854
- Slc11a2 (solute carrier family 11 (proton-coupled divalent metal ion transporters), member 2): Slc11a2<tm1Nca>/Slc11a2<tm1Nca> PMID:15849611; Slc11a2<mk>/Slc11a2<mk> PMID:5507573
- Rgsc919: Rgsc919/Rgsc919<+>
- Gimap5 (GTPase, IMAP family member 5): Gimap5<tm1Wlr>/Gimap5<tm1Wlr> PMID:18796632
- Ahsp (alpha hemoglobin stabilizing protein): Ahsp<tm1Mjwe>/Ahsp<tm1Mjwe> PMID:15545996
- Rgsc538: Rgsc538/Rgsc538<+>
- Rgsc411: Rgsc411/Rgsc411<+>
- Bnip3l (BCL2/adenovirus E1B interacting protein 3-like): Bnip3l<tm1.1Gwd>/Bnip3l<tm1.1Gwd> PMID:17420462
- Nfe2l2 (nuclear factor, erythroid derived 2, like 2): Nfe2l2<tm1Ywk>/Nfe2l2<tm1Ywk> PMID:15210949
- Exoc6 (exocyst complex component 6): Exoc6<hbd>/Exoc6<hbd> PMID:3960859
- Atp4a (ATPase, H+/K+ exchanging, gastric, alpha polypeptide): Atp4a<m1Btlr>/Atp4a<m1Btlr> PMID:21976678
- Wdr45 (WD repeat domain 45): Wdr45<em1Wrst>/Wdr45<em1Wrst> PMID:34043061; Wdr45<em1Wrst>/Y PMID:34043061
- Klf1 (Kruppel-like transcription factor 1 (erythroid)): Klf1<Nan>/Klf1<+> PMID:19409822; Klf1<Nan>/Klf1<+>
- Prkag1 (protein kinase, AMP-activated, gamma 1 non-catalytic subunit): Prkag1<tm1.2Mfor>/Prkag1<tm1.2Mfor> PMID:20881209
- Hbb (hemoglobin beta chain complex): Hbb<d3th>/Hbb<d3th> PMID:6313205; Hbb<tm2Unc>/Hbb<+> PMID:9490703
- Rgsc471: Rgsc471/Rgsc471<+>
- Ep300 (E1A binding protein p300): Ep300<tm1Pkb>/Ep300<tm1Pkb> PMID:12384703
- Rasa3 (RAS p21 protein activator 3): Rasa3<scat>/Rasa3<scat> PMID:22773809
- Rgsc630: Rgsc630/Rgsc630<+>
- Hba-x (hemoglobin X, alpha-like embryonic chain in Hba complex): Hba-x<tm1Led>/Hba-x<tm1Led> PMID:9242562
- Foxp3 (forkhead box P3): Foxp3<sf>/Y PMID:2053595
- Rgsc758: Rgsc758/Rgsc758<+>
- Hmox1 (heme oxygenase 1): Hmox1<tm1Poss>/Hmox1<tm1Poss> PMID:9380735
- Npm1 (nucleophosmin 1): Npm1<tm1Ppp>/Npm1<+> PMID:16007073
- Rgsc859: Rgsc859/Rgsc859<+>
- Pdgfrb (platelet derived growth factor receptor, beta polypeptide): Pdgfrb<tm1Sor>/Pdgfrb<tm1Sor> PMID:7958864; Pdgfrb<tm2Sor>/Pdgfrb<tm2Sor> PMID:7958864
- Cpox (coproporphyrinogen oxidase): Cpox<Rgsc0129>/Cpox<+>
- E2f4 (E2F transcription factor 4): E2f4<tm1Lees>/E2f4<tm1Lees> PMID:10983976
- Hba (hemoglobin alpha chain complex): Hba<b2(th)>/Hba<+> PMID:879556; Hba<b3(th)>/Hba<+> PMID:879556
- Rgsc719: Rgsc719/Rgsc719<+>
- Fech (ferrochelatase): Fech<m1Pas>/Fech<m1Pas> PMID:1939658
- Rgsc375: Rgsc375/Rgsc375<+>
- Prkab1 (protein kinase, AMP-activated, beta 1 non-catalytic subunit): Prkab1<tm1b(KOMP)Wtsi>/Prkab1<tm1b(KOMP)Wtsi> PMID:27666489
- Rgsc546: Rgsc546/Rgsc546<+>
- Prdx1 (peroxiredoxin 1): Prdx1<tm1Rave>/Prdx1<tm1Rave> PMID:12891360
- Hba-a1 (hemoglobin alpha, adult chain 1): Hba-a1<tm1Led>/Hba-a1<tm1Led> PMID:9242562
- Jak2 (Janus kinase 2): Jak2<tm1.1Jlvl>/Jak2<tm1.1Jlvl> PMID:20472827
- Mir451a (microRNA 451a): Mir144/Mir451a<tm1.2Doca>/Mir144/Mir451a<tm1.2Doca> PMID:20513743
- Hbb-b1 (hemoglobin, beta adult major chain): Hbb-b1<MommeD7>/Hbb-b1<+> PMID:23040355; Hbb-b1<Rbc13>/Hbb-b1<+> PMID:23040355
- Cdk5rap2 (CDK5 regulatory subunit associated protein 2): Cdk5rap2<an>/Cdk5rap2<an> PMID:4596202

Phenotype: anisocytosis
considerable variation of the size of red blood cells compared to a normal range
Identifier: MP:0002642
Parent terms: is a increased red blood cell distribution width
